microRNA set: SFT2D3
Species: Homo sapiens
Database: miEAA, NPInter mature

microRNAs (67):
- hsa-miR-10a-3p
- hsa-miR-1237-3p
- hsa-miR-1264
- hsa-miR-1297
- hsa-miR-137-3p
- hsa-miR-143-3p
- hsa-miR-155-3p
- hsa-miR-15a-3p
- hsa-miR-196a-3p
- hsa-miR-196b-3p
- hsa-miR-202-3p
- hsa-miR-20a-3p
- hsa-miR-2110
- hsa-miR-2115-3p
- hsa-miR-217-5p
- hsa-miR-223-3p
- hsa-miR-26a-2-3p
- hsa-miR-26b-3p
- hsa-miR-3128
- hsa-miR-3133
- hsa-miR-33a-3p
- hsa-miR-33b-3p
- hsa-miR-34a-3p
- hsa-miR-34b-3p
- hsa-miR-34c-3p
- hsa-miR-378a-3p
- hsa-miR-378b
- hsa-miR-378c
- hsa-miR-378d
- hsa-miR-378e
- hsa-miR-378f
- hsa-miR-378h
- hsa-miR-378i
- hsa-miR-384
- hsa-miR-422a
- hsa-miR-424-3p
- hsa-miR-4255
- hsa-miR-4458
- hsa-miR-4465
- hsa-miR-449a
- hsa-miR-449b-3p
- hsa-miR-449c-3p
- hsa-miR-4500
- hsa-miR-504-5p
- hsa-miR-516a-3p
- hsa-miR-516b-3p
- hsa-miR-544b
- hsa-miR-548a-5p
- hsa-miR-548b-3p
- hsa-miR-548c-3p
- hsa-miR-548d-3p
- hsa-miR-548h-5p
- hsa-miR-548i
- hsa-miR-548j-5p
- hsa-miR-548n
- hsa-miR-548w
- hsa-miR-551b-3p
- hsa-miR-559
- hsa-miR-574-3p
- hsa-miR-588
- hsa-miR-617
- hsa-miR-644a
- hsa-miR-657
- hsa-miR-888-3p
- hsa-miR-93-3p
- hsa-miR-944
- hsa-miR-98-5p
